GO term: neuromuscular junction development
Species: Macaca mulatta
Database: Gene Ontology annotations
Description: A process that is carried out at the cellular level which results in the assembly, arrangement of constituent parts, or disassembly of a neuromuscular junction.
Identifier: GO:0007528
Synonyms: neuromuscular junction organization
Parent terms: is a synapse organization
Child terms with annotated genes: establishment of synaptic specificity at neuromuscular junction (2); synaptic assembly at neuromuscular junction (3); skeletal muscle acetylcholine-gated channel clustering (3); neuromuscular junction development, skeletal muscle fiber (1)
Aspect: biological process
Evidence codes: IBA biological aspect of ancestor; IEA electronic annotation

Genes annotated directly (2):
- AGRN (agrin): involved in, IBA; IEA
- PDZRN3 (PDZ domain containing ring finger 3): involved in, IBA; IEA

Genes annotated directly: involved in, IEA (10):
- DNAJA3 (DnaJ heat shock protein family (Hsp40) member A3)
- RAF1 (Raf-1 proto-oncogene, serine/threonine kinase)
- DCTN1 (dynactin subunit 1)
- MAP2K1 (mitogen-activated protein kinase kinase 1)
- RAPSN (receptor associated protein of the synapse)
- MAP2K4 (mitogen-activated protein kinase kinase 4)
- ERBB3 (erb-b2 receptor tyrosine kinase 3)
- MUSK (muscle associated receptor tyrosine kinase)
- GABPA (GA binding protein transcription factor subunit alpha)
- LRRK2 (leucine rich repeat kinase 2)

Genes annotated directly: involved in, IBA (7):
- DOK7 (docking protein 7)
- KY (kyphoscoliosis peptidase)
- NEDD4 (NEDD4 E3 ubiquitin protein ligase)
- NEDD4L (NEDD4 like E3 ubiquitin protein ligase)
- PPFIBP1 (PPFIA binding protein 1)
- PPFIBP2 (PPFIA binding protein 2)
- UTRN (utrophin)

Further genes annotated to more specific terms (6):
CNTNAP1, EFHC2, GPHN, LRP4, F2R, DAG1
